Organism: Dictyostelium discoideum
Source: Gene Ontology annotations
Aspect: cellular component
Evidence codes: IBA biological aspect of ancestor

Genes annotated directly (1):
- top3 (DNA topoisomerase III): part of, IBA

GO term: RecQ family helicase-topoisomerase III complex
A complex containing a RecQ family helicase and a topoisomerase III homologue (a member of the topoisomerase type IA subfamily); may also include one or more additional proteins; conserved from E. coli to human.
Identifier: GO:0031422
Synonyms: RecQ helicase-Topo III complex
Parent terms: is a DNA helicase complex; part of chromosome
